# ligamentous ossification

Organism: Rattus norvegicus
Source: Gene Ontology annotations
Aspect: biological process
Evidence codes: ISO sequence orthology

Ossification wherein bone tissue forms within ligamentous tissue.

Genes annotated directly (2):
- Runx2 (RUNX family transcription factor 2): involved in, ISO
- Enpp1 (ectonucleotide pyrophosphatase/phosphodiesterase 1): involved in, ISO

Identifier: GO:0036076
Parent terms: is a ossification
